Organism: Danio rerio
Source: Gene Ontology annotations
Aspect: biological process
Evidence codes: IEA electronic annotation

Genes annotated directly (1):
- tarbp2 (TAR (HIV) RNA binding protein 2): involved in, IEA

Further genes annotated to more specific terms (1):
- bcdin3d (BCDIN3 domain containing)

GO term: regulation of miRNA processing
Any process that modulates the frequency, rate or extent of microRNA processing.
Identifier: GO:1903798
Synonyms: regulation of gene silencing by miRNA, production of miRNAs; regulation of microRNA-mediated gene silencing, production of microRNAs
Parent terms: is a regulation of regulatory ncRNA processing
Regulates: regulates miRNA processing
Child terms with annotated genes: negative regulation of miRNA processing (1); regulation of pre-miRNA processing (1)
